pancreas morphogenesis (GO:0061113)
Mus musculus, miEAA, GO Annotations indirect mature

microRNAs (19):
mmu-miR-125b-5p, mmu-miR-134-5p, mmu-miR-186-5p, mmu-miR-1933-3p, mmu-miR-3090-3p, mmu-miR-324-5p, mmu-miR-326-3p, mmu-miR-361-5p, mmu-miR-3969, mmu-miR-466d-5p, mmu-miR-466h-5p, mmu-miR-466i-5p, mmu-miR-466j, mmu-miR-466k, mmu-miR-466l-5p, mmu-miR-466m-5p, mmu-miR-466n-5p, mmu-miR-669m-5p, mmu-miR-759
